PMC4244220-pone.0113921.s004.xls-7 Vs 2 down-Unnamed 7
Homo sapiens, Enrichr library Rummagene signatures

Study: PMC4244220
Set type: gene sets mined from supplementary tables of open-access papers
Resource: https://rummagene.com/

Labelled down (1159):
CCK, WDR46, ABHD2, SF1, ATRIP, UBQLN4, BLOC1S6, IGFBP4, MED23, ADAMDEC1, CDC20, NEIL1, RAI14, LRP10, GPI, HSD3B1, CPNE1, MAP3K1, BSCL2, BIRC5, ACAN, KIF20A, USP1, RANBP9, SRSF1,
JPT1, RNF111, MAN2A1, MOXD1, NFATC2, PSTPIP1, BECN1, MAPRE1, INTS6, IL6R, BCL9L, RAPGEF6, DHX32, RNASE6, AKAP13, TUBE1, CDKAL1, RIGI, GUSB, STAT4, IKBKG, GZMM, PARP1, MT-ND4, RING1,
ARPC2, ANKS1A, SOD1, FBXO21, MDM2, PRR14L, APEX1, SELL, KIF15, CHUK, IMPA1, APTX, SF3B1, CLPS, CXCL12, IARS2, IREB2, FLOT1, IGFBP3, IDH3A, RPS20, MME, SRP54, HIF1A, AP5M1,
CLK3, FBXO7, TLR1, GRM4, INTS9, ATAD1, PRKCB, CXCR4, TRPC4AP, NAA25, SH2B3, MACO1, SLAMF6, PAX3, KLF13, GZMB, ELP1, ANKRD13A, DSCC1, GZMK, MUS81, AHCY, PRUNE1, SHOC2, CPT1A,
PDE3A, SEC61A1, PDK3, HNRNPA1L3, HCRT, HILPDA, KPNA4, CAPRIN1, CDKN2A, USP7, SSH1, RANBP1, SLC35A3, AGK, XPO7, FCN2, TNFSF13B, FADS2, NCAPD2, PTTG2, SUPT16H, NFATC1, C1QTNF6, HR, SPAG5,
BAZ1A, KCTD20, NLRC5, GBF1, DYNC1H1, PPP2R1A, TBX5, HIGD2A, CASQ1, CBL, MRC1, BCL9, SGPL1, PAN2, CD86, TANGO2, INCENP, ARRB1, REPS1, DDX6, ANGEL2, LCOR, PISD, SELE, CERS6,
CHRNB2, LIMK2, CD40LG, NCOA7, TNF, UHRF1, ENTPD1, MGAT4A, EIF2B5, DGAT1, ACTR2, SMAP2, DNAJC14, REV1, ZBTB22, C4B_2, MLH3, SFXN1, TKT, AP1G2, TANK, MT-ATP8, TCHP, SETDB1, POT1,
UBE2J1, TRPM7, NUP153, BUB3, PDCD1LG2, SPAST, TLE3, TTF2, MSRB1, RPS6KB1, PPP4R3A, ERMP1, TMOD3, PDHA1, BST2, POLL, WDHD1, NAA15, CIT, NPM2, IDH2, CHD2, HMGA1, MDH2, CD3D,
MMD, POC5, CA9, ARPC3, ANGPTL4, FUNDC2, KIF11, ATF7IP, RRM2B, VCAM1, POLG, ARPC1B, DGKA, SYTL3, RNF31, KYAT3, ATP1A2, ASB6, TSC22D2, DGCR2, PITPNM2, CPT1B, PES1, PRDM1, SIRT1,
FLT1, HNRNPA1, ADCK5, BAG3, PRNP, PECAM1, CEP78, RBMX, TRIM26, SLC5A10, ADK, PLCD4, COPS2, NCF1, PROCR, SRSF6, MCM3, TLR7, CSN1S1, ATXN7, ICOS, PBK, PTGDS, RASA2, NPEPL1,
CERS2, ZBTB10, PARP14, EGFL8, CD3E, TDP1, CFP, ZNF217, HVCN1, MSH2, EEF1G, RAD51AP1, MTF2, CAPN1, MLH1, TLN1, RPL30, RAP2A, CXCL9, CLK1, RORA, SDHA, CD19, ARRB2, MTRES1,
GNPAT, DDX18, TRMT2A, ZNF385A, APOBEC3F, VCP, NCF1B, BRCA1, MAP3K7, HEATR5B, IFITM3, SEMA4F, MLXIP, ATP5MG, GORASP2, EP300, HPS1, C4B, CD8B, ZPBP2, C4A, PROX1, NCF1C, MELK, CDS2,
CDC42SE1, PIK3CG, SLC2A6, RPS23, CTHRC1, DHX58, RASAL2, OAS2, ARHGEF2, PTTG1, PARK7, GZMH, HSD3B2, CD3G, LCP1, SMARCC2, CDK4, PIM1, TOP1, PARP12, SCARB1, SOS2, DCPS, EIF2B1, RPL36AL,
BTG1, DEF6, GPX4, KLF12, CDK5RAP2, MNDA, HMGB1, FOXO1, IGF2R, CCNE1, SERPINE2, CGAS, STK26, HMG20A, TMEM106C, IGSF1, PTPN1, PPARD, MGMT, CDK10, VPS39, HIVEP1, CCNK, ZNF76, VAV2,
GATM, SRSF9, MOCS3, TNPO3, AMH, DENND2D, INPP5B, MC1R, SMAD4, ZBTB1, COPB2, AKR1B1, IL6, ATG4D, USP18, CALM1, NELFE, HMGB2, MEF2C, ISG15, AKR1A1, ATL3, PAG1, MTFR2, RFX5,
ABCF1, HIGD2B, HCLS1, OAZ1, PHF6, USP15, OPRL1, APOC3, PDPK2P, MMP11, NOC4L, SEPHS2, KCNQ5, BCLAF1, POLR1E, PTPN2, PNN, RFC5, CACNB4, LRRC8C, IFNGR1, PRPF8, PSMB10, NAT10, FAU,
TUBGCP3, CD40, BIRC8, NIP7, GATAD2B, RHOT2, INA, PRP4K, RETNLB, DPP8, IFI30, APOE, ZNF292, LPCAT4, RPP30, TXNRD1, CD8A, DPYD, DLGAP5, NUP98, AGO2, C2CD3, N4BP2L1, TGFB1, GPX1,
CDC25C, CLU, ACTA1, ANP32E, IL7R, ERCC1, AIF1, DNMT1, ITPK1, SEC23IP, KLHL31, AKT1, AGO1, PCDH15, SFRP4, PTEN, P4HA1, FRRS1, PEPD, NUP133, NCKAP1L, GRB2, USP45, CCNB1, CYBRD1,
OGT, JPH4, DCAF8, GBP2, BORCS8-MEF2B, ITPR1, BIRC6, ESD, CREB1, PAFAH1B1, EMC9, ATP5PB, RGS5, COPZ1, PMAIP1, RPN2, MT-CO3, LINGO1, CTSZ, USP8, DTNBP1, IL16, VPS33A, STAT5A, SHC1,
CAMK4, CYP19A1, MRPS11, IFI44, PCK1, C2, DOK2, MX2, XIAP, SEC23A, TTC13, NOC3L, PTPN6, ALG5, CDH23, ACTR3, ESCO1, LY6G6F, QTRT1, PDPK1, ZFTRAF1, TRIM37, MRPL2, SMARCB1, NTRK2,
TRIM38, RPL10A, MAPK14, MMP19, MGP, ATP5MGL, POU2F1, ACSL1, LRP8, ANAPC16, MED12, RAN, PCDH11X, NOL9, CIDEA, C8orf44-SGK3, TCN2, GLS, IFITM1, CDCA3, TUBGCP4, XRCC1, LRIF1, ENC1, GRN,
SLC35B3, STXBP2, ACTR5, BLM, ETS1, SENP5, USP41P, HPSE, SECISBP2, EXOSC3, GABBR1, CHD1, NSD1, FKBP4, DDX21, RABGGTA, APOBEC3G, RALGAPB, RHOF, ANAPC1, CD274, CCL4L2, NCK1, PCDH11Y, CYB5B,
ITGB2, TMEM14A, HDLBP, RPS16, ADSS2, SERPINB9, ASPHD2, COASY, ARL6IP4, ELL3, RNF114, STK17B, BZW1, RNF214, ACO2, ZNF335, PPP2R5D, MAN2C1, CCS, NOP2, SAR1A, GYS2, CCAR2, CD69, CDC42,
TBC1D4, SEH1L, PARP11, ZNF692, USP47, HSPD1, MYBL2, IL6ST, NUDT18, CENPI, GUCA2B, SP1, ZFYVE19, CCL8, PIK3C3, WDFY3, CPN1, CCL4, DICER1, PRMT5, MTRR, CREB3, CHEK1, LTA, POLR2I,
JAK3, CD2, RAB14, RFTN1, ARG2, MX1, PLA2G7, LY75, ZNF202, ANKZF1, MSL2, DIABLO, MEF2B, C1S, SLC26A6, NASP, SLC15A2, LNPEP, PDLIM3, CLN3, RNF4, TRMT6, RELA, DBT, RBM5,
PSMC1, SLC39A5, SLC7A1, YWHAZ, RNF5, CDK1, SMG7, ARID4A, EIF3E, MKNK1, PPARG, MINPP1, CWF19L1, LIPA, PRKACB, STK38, MB21D2, FCHO1, COPS4, HCST, CASP3, GUCY1A1, ZBTB24, NUP155, SEMA4D,
SLC30A7, PRCC, CENPF, PSMD1, NLRC3, TRPS1, PTBP3, TIPARP, IL2RG, EIF2AK2, ZNF557, LPIN2, SCML4, EIF4A1, PPP2R1B, KCNA3, PSMB4, BIN1, TRARG1, SRSF11, GPANK1, STMN2, PDK1, TLR8, CSN2,
ATG5, DAPL1, DDX39B, WNK1, DDX3X, ARL6IP5, SMC4, UCP2, HADHA, RC3H2, MCM8, RACK1, GPR63, BID, STIL, URB2, EIF4ENIF1, CC2D1A, SGO1, GOT1, EWSR1, NEK2, DKC1, SH3GLB2, RPL29,
MT-ATP6, ATM, RBM39, RASGEF1A, EDC3, DEPDC5, RPL36A, LRIG2, MPI, OASL, TSR1, KHDRBS3, MTHFD1, POFUT4, TRAF6, UBA1, PGK1, AARS2, SP3, MRTFA, EHMT2, ERH, MT-ND5, KCNAB2, USP10,
CYP21A1P, KPNA3, NKRF, PI4KA, ZFYVE26, CEP95, SRPK3, CDCA7, RPIA, NHERF1, PDZD8, NELFCD, RBM38, PRPF39, TGS1, GUCA2A, UBR7, APOBEC3H, GNAS, RPUSD3, ARHGAP11A, CRABP1, DDX52, LY9, TRMU,
CD8B2, TUT4, ATP2A2, HBS1L, VPS28, UPB1, TFIP11, NFKB1, CSNK1A1, SMNDC1, UBE2Q1, CLDN12, MIPEP, PCNA, ACE, AQP3, HTR4, MTBP, FPGT, NCOR1, UFD1, UBD, ITGAL, NSUN6, STAT5B,
ADNP, PNLIPRP1, TSPO, PPP5C, DNAJB11, RHOG, CCL4L1, AP4E1, NR2F2, BLOC1S3, API5, PIK3AP1, ZBTB26, GBA1, ANAPC5, CSTF1, MRPL18, TAP1, CCND3, PRPF19, PSME1, RSF1, UBR5, NLGN3, ATXN2L,
USF1, PPP1R18, MSX1, TPM2, TM7SF3, DRG1, ACAD10, SF3A1, HNRNPAB, SLC12A6, PLAT, SERPINB1, CCL21, DHX35, FCHSD1, OSGEP, INPP4A, CHEK2, PRPF40A, RUNX2, GBP3, MASP2, GTF2I, CDH13, PARP6,
LY86, TASP1, ACTB, GALNT7, GDI2, NISCH, ZBTB2, NDUFB9, DGCR8, IL12RB1, SYNCRIP, TBC1D10A, HNRNPA1L2, NCAPH2, PRMT3, ATXN1, PIKFYVE, STX16, PHACTR3, PRKAR2A, CCNB2, ARNT, PITPNB, MSS51, RAE1,
SRSF2, OVGP1, SART3, BAG6, NUP214, LY75-CD302, TLR6, CRAT, LPIN1, DNAJB12, HJURP, ADAM17, PPP2R5B, WDR3, SGK3, SRPK1, EP400, NUBPL, CIZ1, PTBP1, ZRSR2P1, SELENOP, BCL2A1, IKBKB, ADSL,
IRF3, TAF2, PDCD4, TRA2A, QTRT2, FKBP15, EGLN1, PIK3R5, PGM1, RCSD1, ARHGAP30, NUP160, IL12B, GLTP, RCCD1, NR2C2, ACLY, SOCS6, POLR2B, CNOT1, SNRPC, CPXM2, FCN1, FZR1, NUP43,
ABCB7, DKK1, KDM2A, FASN, HPX, TNIP1, BRPF1, FCRLA, WBP11, RCOR1, CCL20, SAXO6, CD72, CORO1C, DLGAP4, AURKB, PLOD2, TXNRD2, SNX14, GBP1, TPI1, CTLA4, SLA, PUF60, PAPPA,
IL18, TYK2, PPP1R14B, FYN, GNAI2, F5, TUBA4A, WDFY2, NUP188, HEBP1, ARHGAP25, SLA2, ZNF687, MAP2K1, CD209, APOBEC3D, LEF1, GLUD2, EOMES, PCBD1, EIF4G1, BCO2, POLA2, IL4I1, SLC23A2,
FKBP5, PSEN1, IDE, KDM5A, CD74, STMN1, DOK1, ATP5F1A, ZRSR2, PPIL2, PAX7, PPP1CB, TUBA1B, NSMAF, ST6GAL1, CTSD, ZNF710, SLC30A5, RPL18, H2AZ1, LIPE, GLUD1, ZNF7, SON, CCDC88C,
PSMB8, TLK1, KIFC1, PRRT2, CTSK, DBF4, ARPC5, RPSA2, CCDC6, TFEB, GCM1, SLC11A2, ORAI1, LCK, CD247, OTUB1, NFYB, DCT, KPNA2, ABLIM1, TNNI2, KLHDC3, TAB1, HUS1, PLTP,
ZNF558, SLC16A1, ST8SIA4, PTCD3, HELLS, PKM, SAMSN1, CS, FSCN1, B3GALNT1, FABP6, TUBB2A, CTSB, IVD, CD1D, CD79A, NLN, GOT2, HEATR1, NOP58, PRELID3B, RARRES2, AURKA, CDK5RAP1, PRDX4,
POLR3D, RPS15, IGSF8, CHFR, PHIP, BRPF3, PAN3, MYCBP2, CAMK2G, MTERF3, NCK2, ZNF644, CRYZL1, CHORDC1, SEC22B, ITGA4, UCHL5, SYK, POR, GTF3C3, IRF7, SBNO1, PYHIN1, PML, CAPN10,
MTX1, COL14A1, CHGA, SIRT7, NOLC1, STAT6, RAD51, GOLGA3, STAT1, SLC29A1, DENND4B, PEX14, VARS1, MADCAM1, PIGA, PTTG3P, CD4, YLPM1, ATP5F1B, PNMA1, RPL12, SIT1, CAPZB, CD55, TTC14,
WDR26, GIT2, NEIL3, DDI2, PTK2B, TAF4B, GOLGA4, APOBEC3B, CMKLR2, RXRB, MEOX2, SLC25A3, SLN, ST6GALNAC2, CCL19, CYP21A2, SRSF4, NME1, SMPD4, FANCI, STAT2, SAMHD1, DCAF17, JAK1, SLC3A2,
PSMD4, FUT8, TIPE2, NCOA3, CHST15, QDPR, MIF, SERPINE1, MIOX, ADD3, NDST2, WAPL, CPSF7, COPA, NCR3, ACTN1, UBA52, ELP6, SETD3, MBTPS1, ALDH18A1, ADIPOR2, KSR1, TCF19, ASF1B,
SOX18, RPL5, IFNGR2, RPSA, EGF, PRMT6, IPO5, CNTRL, RPL32, FASTKD4, ZNF451, MT-CYB, EPS15, CD80, TLR2, COL7A1, TOMM20, SLC7A3, RBL1, JAK2, MMS19, KPNA6, TERF2, MAT2B, ZNF704,
MT-ND1, AP1B1, CD81, RBP7, IL2, CUTA, TRAF5, TAP2, ARF6
